Term: chromosomal disease
Species: Homo sapiens
Database: DISEASES (Jensen lab), knowledge channel; confidence from 1 to 5
Description: A genetic disease that has material basis in extra, missing, or re-arranged chromosomes.
Identifier: DOID:0080014
Synonyms: Autosomal Chromosome Disorder; autosomal chromosome disorders; Chromosomal Disorder; chromosomal disorders; Chromosome Abnormality Disorder; Chromosome Abnormality Disorders
Parent terms: is a genetic disease; is a Congenital Abnormalities
Child terms with annotated genes: chromosomal duplication syndrome (49); mosaic variegated aneuploidy syndrome (3); Sotos syndrome (1); Cornelia de Lange syndrome (7); Prader-Willi syndrome (2); Silver-Russell syndrome (5); branchiootorenal syndrome (3); Angelman syndrome (3); holoprosencephaly (16); Beckwith-Wiedemann syndrome (4); Sex Chromosome Disorders (37); Chromosome Deletion (93)

Genes annotated directly (3):
- BAZ1B (bromodomain adjacent to zinc finger domain 1B): confidence 5, MedlinePlus | confidence 4, UniProtKB-KW
- LIMK1 (LIM domain kinase 1): confidence 5, MedlinePlus | confidence 4, UniProtKB-KW
- BCL7B (BAF chromatin remodeling complex subunit BCL7B): confidence 5, MedlinePlus | confidence 4, UniProtKB-KW

Genes annotated directly: confidence 5, MedlinePlus (90):
- CHD1L (chromodomain helicase DNA binding protein 1 like)
- STX1A (syntaxin 1A)
- ELN (elastin)
- MECP2 (methyl-CpG binding protein 2)
- ALX4 (ALX homeobox 4)
- KCNAB2 (potassium voltage-gated channel subfamily A regulatory beta subunit 2)
- PRKAB2 (protein kinase AMP-activated non-catalytic subunit beta 2)
- hsa-miR-146a-5p
- BEST2 (bestrophin 2)
- FMO5 (flavin containing dimethylaniline monoxygenase 5)
- ACP6 (acid phosphatase 6, lysophosphatidic)
- RERE (arginine-glutamic acid dipeptide repeats)
- ECE1 (endothelin converting enzyme 1)
- CREBBP (CREB binding lysine acetyltransferase)
- NRGN (neurogranin)
- ABCB7 (ATP binding cassette subfamily B member 7)
- RFC2 (replication factor C subunit 2)
- MAST1 (microtubule associated serine/threonine kinase 1)
- ETS1 (ETS proto-oncogene 1, transcription factor)
- MSX1 (msh homeobox 1)
- GPHRB (golgi pH regulator B)
- ABCA1 (ATP binding cassette subfamily A member 1)
- EIF4H (eukaryotic translation initiation factor 4H)
- HNF1B (HNF1 homeobox B)
- ABAT (4-aminobutyrate aminotransferase)
- ABHD11 (abhydrolase domain containing 11)
- CACNA1A (calcium voltage-gated channel subunit alpha1 A)
- HDAC4 (histone deacetylase 4)
- BDNF (brain derived neurotrophic factor)
- RAI1 (retinoic acid induced 1)
- VPS37D (VPS37D subunit of ESCRT-I)
- NCF1 (neutrophil cytosolic factor 1)
- ABCA3 (ATP binding cassette subfamily A member 3)
- HYDIN (HYDIN axonemal central pair apparatus protein)
- LAT2 (linker for activation of T cells family member 2)
- PAX6 (paired box 6)
- EP300 (EP300 lysine acetyltransferase)
- BSX (brain specific homeobox)
- WT1 (WT1 transcription factor)
- GTF2IRD2 (GTF2I repeat domain containing 2)
- TMEM270 (transmembrane protein 270)
- MLXIPL (MLX interacting protein like)
- NFIX (nuclear factor I X)
- RPS14 (ribosomal protein S14)
- EXT2 (exostosin glycosyltransferase 2)
- BCL9 (BCL9 transcription coactivator)
- hsa-miR-145-5p
- FKBP6 (FKBP prolyl isomerase family member 6 (inactive))
- CLDN3 (claudin 3)
- TBL2 (transducin beta like 2)
- LHX1 (LIM homeobox 1)
- OCA2 (OCA2 melanosomal transmembrane protein)
- LETM1 (leucine zipper and EF-hand containing transmembrane protein 1)
- CPLX1 (complexin 1)
- GTF2I (general transcription factor IIi)
- RBM8A (RNA binding motif protein 8A)
- CALR (calreticulin)
- SATB2 (SATB homeobox 2)
- CTNND2 (catenin delta 2)
- NSD2 (nuclear receptor binding SET domain protein 2)
- GJA8 (gap junction protein alpha 8)
- SKI (SKI proto-oncogene)
- FZD9 (frizzled class receptor 9)
- TBX1 (T-box transcription factor 1)
- CDC42 (cell division cycle 42)
- METTL27 (methyltransferase like 27)
- TSHZ1 (teashirt zinc finger homeobox 1)
- CLIP2 (CAP-Gly domain containing linker protein 2)
- GABRD (gamma-aminobutyric acid type A receptor subunit delta)
- AADAC (arylacetamide deacetylase)
- NAT2 (N-acetyltransferase 2)
- GNB1 (G protein subunit beta 1)
- COMT (catechol-O-methyltransferase)
- ARHGAP32 (Rho GTPase activating protein 32)
- AARS1 (alanyl-tRNA synthetase 1)
- SHANK3 (SH3 and multiple ankyrin repeat domains 3)
- PRDM16 (PR/SET domain 16)
- NSUN5 (NOP2/Sun RNA methyltransferase 5)
- DNAJC30 (DnaJ heat shock protein family (Hsp40) member C30)
- GTF2IRD1 (GTF2I repeat domain containing 1)
- PHF21A (PHD finger protein 21A)
- AANAT (aralkylamine N-acetyltransferase)
- hsa-miR-590-5p
- TRIM50 (tripartite motif containing 50)
- TCF4 (transcription factor 4)
- MTOR (mechanistic target of rapamycin kinase)
- GJA5 (gap junction protein alpha 5)
- FLI1 (Fli-1 proto-oncogene, ETS transcription factor)
- CLDN4 (claudin 4)
- BUD23 (BUD23 rRNA methyltransferase and ribosome maturation factor)

Genes annotated directly: confidence 4, UniProtKB-KW (33):
- ANOS1 (anosmin 1)
- CHD7 (chromodomain helicase DNA binding protein 7)
- CPE (carboxypeptidase E)
- DMXL2 (Dmx like 2)
- DUSP6 (dual specificity phosphatase 6)
- FEZF1 (FEZ family zinc finger 1)
- FGF17 (fibroblast growth factor 17)
- FGF8 (fibroblast growth factor 8)
- FGFR1 (fibroblast growth factor receptor 1)
- FLRT3 (fibronectin leucine rich transmembrane protein 3)
- FSHB (follicle stimulating hormone subunit beta)
- GNRH1 (gonadotropin releasing hormone 1)
- GNRHR (gonadotropin releasing hormone receptor)
- HS6ST1 (heparan sulfate 6-O-sulfotransferase 1)
- IL17RD (interleukin 17 receptor D)
- KISS1 (KiSS-1 metastasis suppressor)
- KISS1R (KISS1 receptor)
- LHB (luteinizing hormone subunit beta)
- NDNF (neuron derived neurotrophic factor)
- NHLH2 (nescient helix-loop-helix 2)
- NSMF (NMDA receptor synaptonuclear signaling and neuronal migration factor)
- PNPLA6 (patatin like domain 6, lysophospholipase)
- PRDM13 (PR/SET domain 13)
- PROK2 (prokineticin 2)
- PROKR2 (prokineticin receptor 2)
- RNF216 (ring finger protein 216)
- SEMA3A (semaphorin 3A)
- SMCHD1 (structural maintenance of chromosomes flexible hinge domain containing 1)
- SPRY4 (sprouty RTK signaling antagonist 4)
- TAC3 (tachykinin precursor 3)
- TACR3 (tachykinin receptor 3)
- TCF12 (transcription factor 12)
- WDR11 (WD repeat domain 11)

Genes annotated directly: confidence 3, AmyCo (6):
APOE, APP, C1QA, C1QB, C1QC, CST3

Further genes annotated to more specific terms (45):
- AFF2 (ALF transcription elongation factor 2)
- ANKRD11 (ankyrin repeat domain 11)
- BRD4 (bromodomain containing 4)
- BUB1B (BUB1 mitotic checkpoint serine/threonine kinase B)
- CDKN1C (cyclin dependent kinase inhibitor 1C)
- CDON (cell adhesion associated, oncogene regulated)
- CEP57 (centrosomal protein 57)
- CNOT1 (CCR4-NOT transcription complex subunit 1)
- CRIPTO (cripto, EGF-CFC family member)
- CRK (CRK proto-oncogene, adaptor protein)
- DISP1 (dispatched RND transporter family member 1)
- EYA1 (EYA transcriptional coactivator and phosphatase 1)
- FMR1 (fragile X messenger ribonucleoprotein 1)
- FOXH1 (forkhead box H1)
- GLI2 (GLI family zinc finger 2)
- H19 (H19 imprinted maternally expressed transcript)
- HDAC8 (histone deacetylase 8)
- HMGA2 (high mobility group AT-hook 2)
- IGF2 (insulin like growth factor 2)
- KANSL1 (KAT8 regulatory NSL complex subunit 1)
- KCNQ1OT1 (KCNQ1 opposite strand/antisense transcript 1)
- NIPBL (NIPBL cohesin loading factor)
- NODAL (nodal growth differentiation factor)
- NSD1 (nuclear receptor binding SET domain protein 1)
- OFD1 (OFD1 centriole and centriolar satellite protein)
- ORAI1 (ORAI calcium release-activated calcium modulator 1)
- PAFAH1B1 (platelet activating factor acetylhydrolase 1b regulatory subunit 1)
- PLAG1 (PLAG1 zinc finger)
- PLCH1 (phospholipase C eta 1)
- PTCH1 (patched 1)
- RAD21 (RAD21 cohesin complex component)
- SHH (sonic hedgehog signaling molecule)
- SHOX (SHOX homeobox)
- SIX1 (SIX homeobox 1)
- SIX3 (SIX homeobox 3)
- SIX5 (SIX homeobox 5)
- SMC1A (structural maintenance of chromosomes 1A)
- SMC3 (structural maintenance of chromosomes 3)
- STAG2 (STAG2 cohesin complex component)
- STIM1 (stromal interaction molecule 1)
- TGIF1 (TGFB induced factor homeobox 1)
- TRIP13 (thyroid hormone receptor interactor 13)
- UBE3A (ubiquitin protein ligase E3A)
- YWHAE (tyrosine 3-monooxygenase/tryptophan 5-monooxygenase activation protein epsilon)
- ZIC2 (Zic family zinc finger 2)
